GO term: sodium ion transmembrane transporter activity
Species: Candida tropicalis MYA-3404
Database: Gene Ontology annotations
Description: Enables the transfer of sodium ions (Na+) from one side of a membrane to the other.
Identifier: GO:0015081
Synonyms: sodium transporter activity
Parent terms: is a metal ion transmembrane transporter activity
Child terms with annotated genes: solute:sodium symporter activity (2); sodium:proton antiporter activity (2)
Aspect: molecular function
Evidence codes: IEA electronic annotation

Genes annotated directly (1):
- CNH1 (Cnh1p): enables, IEA

Further genes annotated to more specific terms (3):
ARR3, CNT, NHX1
